Organism: Homo sapiens
Source: ChEA3 tissue library, retina
Content: genes co-expressed with the factor in samples of this tissue

Co-expressed genes (300):
R3HDM2P1, CC2D2B, TEDDM1, CTB-179I1.3, PMCHL2, CCDC81, RP11-680E19.1, AP000641.1, ADH6, OR2L5, RP11-795J1.2, NME9, AGGF1P8, AC027612.3, IRGM, PLA2G4F, RP11-468O2.1, CIMIP5, LRP2BP, ENPP3, RP11-715G15.2, RP3-453I5.2, OR2L6P, LHCGR, PLG,
USP17L2, HEPHL1, FCRL1, OR13G1, B3GALNT2P1, CCDC171, AC004076.7, STK31, RP1-76C18.1, ENTPD1, FCRLA, C1QTNF9, P2RX7, CTBP2P5, AVIL, CYP2E1, GPR83, GPR26, ACOXL, RP11-484L7.1, OR2AK2, RP11-444E17.6, RP11-124D2.7, MTND1P10, ARPP21,
GABPB2, C12orf42, RP11-678L1.1, AFG1L, UBE3D, AC007040.11, CCDC158, AC010980.2, AC136289.1, GBP6, HNRNPA1P3, MTND6P6, MEIG1, MTND5P5, C10orf67, STK33P1, PTPN20, AL365202.1, NPY6RP, PKD1L1, UPP2, FCRL3, DFFB, CTC-539A10.7, GLB1L3,
ABCB4, HSPD1P14, PRAMEF19, ZNF268, MTCYBP14, THAP6, RFTN2, C4orf17, ZPBP2, RP11-153I24.5, RP11-56O18.1, RP4-799P18.5, RP11-849H4.2, RHD, FLG2, ZNF619, FER1L5, GLYATL1P4, RP11-589N15.1, LRRC31, LRRTM1, HDAC1P2, SULT1C5P, RP11-646I6.3, SPAG11B,
AC111200.2, ZNF812P, RP11-428I12.1, RP11-93O17.2, LAMB4, AC011431.1, FCRL2, SPEF2, TMC3, GP2, ENPP7P8, RP3-344J20.1, TTC6, MAGEA10, FAM186A, SIGLEC9, LMOD3, OR7D2, HMGB4, AC008914.1, KEL, DNAH6, AC012513.4, YIPF4, OR52E2,
OR5BK1P, SLC25A34, LILRB1, MALRD1, PGBD4, RP11-175B9.2, A2ML1, PLA2G2C, EFCAB3, PATE2, AC010886.2, CFL1P1, VWA5B1, ZNF595, C12orf60, RP11-814E24.3, NOX5, TBCAP3, CR848007.5, LYRM7, CCDC180, RP11-548K12.6, FOXD4L5, CHP2, HLA-DOA,
CHST5, AGBL4, UPB1, FCF1P1, RP11-407P18.1, WEE2, TAGAP, NCMAP, SETP12, DUSP19, UGT2B11, GLYATL1P1, SPINT3, EPB42, ECEL1P2, RP11-452K20.1, VENTX, NPM1P28, MTND2P5, CCDC83, SNTN, SLC22A9, TEX35, CEP164P1, AGBL3,
CD101, SERTAD4BP, KIN, CYSLTR2, PYHIN1, KHDC1, POLN, PDE1B, TLL2, CCDC149, RBMY2FP, NRG4, EFHB, OTOP1, OR51K1P, RP11-568K15.1, CYP4A11, NPM1P17, RP11-366M4.8, FAM197Y2, SDCCAG8, TRGC1, TRMT112P5, RP11-453N18.1, OR2B8,
NOS2P3, CTD-2206N4.4, CYP4F12, TGM5, RP11-1152B5.1, RP11-175M2.1, MTND1P6, RP11-226E21.4, MTND2P12, RP11-441M10.1, AC099799.1, CTD-2651B20.5, HMGB1P39, PLEKHS1, NANOGP1, ADRB3, FGD2, DNAJB13, IGHV3-62, OR12D2, USP17L22, RP11-294O2.1, KLLN, FER, CD3G,
ZNF37BP, RDH16, GBP5, NUBPL, IGFL4, ITGAX, LPAR6, KLRG1, TRGV9, PRDM14, ADGRF5P1, ZNF80, SPINK9, RCSD1, RPL7L1P10, AC005154.7, GOLGA8R, RP11-111M22.2, LY6G6E, CATSPERB, RP11-626K17.5, RHBG, GARIN2, GLP1R, REDIC1,
OR8B2, AC073464.6, GML, MEPE, TTC39B, MIA2, MTND3P19, BP-2171C21.2, MTCO3P11, RGPD3, RP11-169L17.3, HAVCR2, DTHD1, C1orf94, NCR2, KSR2, RP11-157K17.5, CA1, TRPM6, PHB1P16, ASZ1, CFAP221, MAGI2, OR5AZ1P, BSNDP4,
ALG14, AC005539.2, RSU1P2, GSDMA, POM121L2, SLC30A3, SAMD3, H3P38, CXCR2P1, MTCO3P10, CTC-250P20.1, MTND4P16, AC006335.11, TXNDC8, TUBBP11, FUT1, AKR1D1, RP11-629O19.1, RP11-29O13.1, OR5M14P, OR51A5P, FABP5P5, MBD5, SLC18A1, ZDHHC14

Transcription factor: ESR1 (estrogen receptor 1)
